# structural constituent of cytoskeleton

Organism: Caenorhabditis elegans
Source: Gene Ontology annotations
Aspect: molecular function
Evidence codes: IBA biological aspect of ancestor; IDA direct assay; IEA electronic annotation; ISS sequence or structural similarity

The action of a molecule that contributes to the structural integrity of a cytoskeletal structure.

Genes annotated directly (8):
- act-1 (Actin-1): enables, ISS; IBA
- act-4 (Actin;Actin-4): enables, IBA; ISS PMID:2795655
- deb-1 (Vinculin): enables, IDA PMID:2498337
- mec-12 (Detyrosinated tubulin alpha-3 chain): enables, IEA; IBA; ISS PMID:9885292
- tbg-1 (Tubulin gamma chain): enables, ISS PMID:11034903
- tln-1 (FERM domain-containing protein;I/LWEQ domain-containing protein;Talin central domain-containing protein): enables, IEA
- unc-70 (Spectrin beta chain): enables, IEA
- Y19D2B.1 (Tubulin_C domain-containing protein): enables, IEA

Genes annotated directly: enables, IBA (17):
- ifb-2 (Intermediate filament protein ifb-2)
- arp-11 (Actin-related protein 10)
- act-2 (Actin-2)
- ifa-4 (Intermediate filament protein ifa-4)
- ifc-1 (Intermediate filament protein ifc-1)
- ifc-2 (IF rod domain-containing protein;Intermediate Filament, C;Intermediate filament protein ifc-2)
- act-5 (Actin)
- ifb-1 (Intermediate filament protein ifb-1)
- ifa-1 (Intermediate filament protein A;Intermediate filament protein ifa-1)
- ifd-2 (Intermediate filament protein ifd-2)
- ifa-3 (Intermediate filament protein ifa-3)
- mua-6 (Intermediate filament protein ifa-2)
- ifp-1 (Intermediate filament protein ifp-1)
- act-3 (Actin-3)
- lmn-1 (Lamin-1)
- F35A5.1 (Titin-like)
- ifd-1 (Intermediate filament protein ifd-1)

Genes annotated directly: enables, IEA; IBA (14):
ben-1, mec-7, tba-1, tba-2, tba-4, tba-5, tba-6, tba-7, tba-8, tba-9, tbb-1, tbb-2, tbb-4, tbb-6

Identifier: GO:0005200
Parent terms: is a structural molecule activity
